GO term: dopamine metabolic process
Species: Gallus gallus
Database: Gene Ontology annotations
Description: The chemical reactions and pathways involving dopamine, a catecholamine neurotransmitter and a metabolic precursor of noradrenaline and adrenaline.
Identifier: GO:0042417
Synonyms: dopamine metabolism
Parent terms: is a catecholamine metabolic process
Child terms with annotated genes: dopamine biosynthetic process (5); dopamine catabolic process (2)
Aspect: biological process
Evidence codes: IBA biological aspect of ancestor; IEA electronic annotation

Genes annotated directly (3):
- COMT (catechol-O-methyltransferase): involved in, IBA
- SLC1A1 (solute carrier family 1 member 1): involved in, IEA
- LRTOMT (leucine rich transmembrane and O-methyltransferase domain containing): involved in, IBA

Further genes annotated to more specific terms (7):
- ALDH2 (aldehyde dehydrogenase 2 family member)
- DBH (dopamine beta-hydroxylase)
- DDC (dopa decarboxylase)
- GCH1 (GTP cyclohydrolase 1)
- TGFB2 (transforming growth factor beta 2)
- TH (tyrosine hydroxylase)
- THL (tyrosine hydroxylase)
